# cfa-miR-8908e

Organism: Canis lupus familiaris
Source: miRDB v6.0
Method: targets predicted by MirTarget, scored from 50 to 100; a score above 80 is most likely real

Predicted targets, score 80 to 90 (33):
- BRWD3 (bromodomain and WD repeat domain containing 3)
- C17H2orf68 (chromosome 17 C2orf68 homolog)
- CLASP2 (cytoplasmic linker associated protein 2)
- CLTC (clathrin heavy chain)
- CNGB3 (cyclic nucleotide gated channel subunit beta 3)
- DDIT4 (DNA damage inducible transcript 4)
- DLA-DRB1 (MHC class II DLA DRB1 beta chain)
- FANCD2OS (FANCD2 opposite strand)
- FAT2 (FAT atypical cadherin 2)
- GFPT2 (glutamine-fructose-6-phosphate transaminase 2)
- HMGCLL1 (3-hydroxy-3-methylglutaryl-CoA lyase like 1)
- IMPACT (impact RWD domain protein)
- KLHL41 (kelch like family member 41)
- KMT2B (lysine methyltransferase 2B)
- LOC102157101 (NACHT, LRR and PYD domains-containing protein 12)
- LOC106558787 (uncharacterized LOC106558787)
- LPAR4 (lysophosphatidic acid receptor 4)
- ME1 (malic enzyme 1)
- NAALADL2 (N-acetylated alpha-linked acidic dipeptidase like 2)
- NEBL (nebulette)
- NFIC (nuclear factor I C)
- PSMG1 (proteasome assembly chaperone 1)
- REST (RE1 silencing transcription factor)
- RNF144A (ring finger protein 144A)
- RORB (RAR related orphan receptor B)
- SAMD4B (sterile alpha motif domain containing 4B)
- SGMS2 (sphingomyelin synthase 2)
- SH3BP4 (SH3 domain binding protein 4)
- SLC2A4 (solute carrier family 2 member 4)
- SPMIP2 (sperm microtubule inner protein 2)
- STEAP2 (STEAP2 metalloreductase)
- TP53INP2 (tumor protein p53 inducible nuclear protein 2)
- UBE2Q1 (ubiquitin conjugating enzyme E2 Q1)

Predicted targets, score 90 to 100 (12):
- AHR (aryl hydrocarbon receptor)
- ALG2 (ALG2 alpha-1,3/1,6-mannosyltransferase)
- ASB7 (ankyrin repeat and SOCS box containing 7)
- BTBD7 (BTB domain containing 7)
- KLF5 (KLF transcription factor 5)
- LDOC1 (LDOC1 regulator of NFKB signaling)
- LRRK2 (leucine rich repeat kinase 2)
- MAP3K8 (mitogen-activated protein kinase kinase kinase 8)
- MAT2A (methionine adenosyltransferase 2A)
- PRKACB (protein kinase cAMP-activated catalytic subunit beta)
- SUN2 (Sad1 and UNC84 domain containing 2)
- YIPF2 (Yip1 domain family member 2)

Transcript models since retired from RefSeq, score 80 or more (74):
- XM_005639934
- XM_005623751
- XM_014110013
- XM_005634192
- XM_005616923
- XM_014109390
- XM_014111791
- XM_846955
- XM_005630098
- XM_014111918
- XM_005638071
- XM_014109026
- XM_538557
- XM_014111995
- XM_005635181
- XM_014111795
- XM_005638069
- XM_014122005
- XM_848443
- XM_014122004
- XM_014111796
- XM_014120995
- XM_005616906
- XM_005634194
- XM_005621128
- XM_014121015
- XM_014118843
- XM_005635182
- XM_005619478
- XM_014121042
- XM_005638070
- XM_014110018
- XM_014110012
- XM_005639937
- XM_014110017
- XM_005634193
- XM_005634195
- XM_005639252
- XM_537972
- XM_014118822
- XM_005616913
- XM_005639938
- XM_014111919
- XM_014120340
- XM_014109163
- XM_014122101
- XM_005634188
- XM_005616916
- XM_014111710
- XM_005616915
- XM_005634187
- XM_014106613
- XM_005623752
- XM_014120339
- XM_014111794
- XM_014115515
- XM_005640183
- XM_547055
- XM_014106612
- XM_005630097
- XM_014111793
- XM_005616918
- XM_005634191
- XM_005623750
- XM_014106614
- XM_014110351
- XM_005634190
- XM_014108547
- XM_014120341
- XM_005641159
- XM_005621930
- XM_005641653
- XM_003433287
- XM_005616920
